Set: negative regulation of natural killer cell differentiation (GO:0032824)
Species: Drosophila melanogaster
Database: FlyEnrichr library GO Biological Process 2018
Set type: genes annotated to a Gene Ontology biological process

Genes (13):
- PGRP-LA (Peptidoglycan recognition protein LA)
- PGRP-LB (Peptidoglycan recognition protein LB)
- PGRP-LC (Peptidoglycan recognition protein LC)
- PGRP-LD (Peptidoglycan recognition protein LD)
- PGRP-LE (Peptidoglycan recognition protein LE)
- PGRP-LF (Peptidoglycan recognition protein LF)
- PGRP-SA (Peptidoglycan recognition protein SA)
- PGRP-SB1 (Peptidoglycan recognition protein SB1)
- PGRP-SB2 (Peptidoglycan recognition protein SB2)
- PGRP-SC1a (Peptidoglycan recognition protein SC1a)
- PGRP-SC1b (Peptidoglycan recognition protein SC1b)
- PGRP-SC2 (Peptidoglycan recognition protein SC2)
- PGRP-SD (Peptidoglycan recognition protein SD)
